# GSK429286

Organism: Homo sapiens
Source: DSigDB
Evidence: kinase inhibitor profiling, MRC panel

Targets (1):
- ROCK2 (Rho associated coiled-coil containing protein kinase 2): 2.0% of control activity at 1.00uM
